# hsa-miR-4749-5p

Organism: Homo sapiens
Source: Harmonizome dataset TargetScan Predicted Conserved microRNA Targets
Set type: microRNA
Association: target gene-microRNA associations predicted using conserved miRNA seed sequences
Measurement: association by computational motif search

Genes (19):
PRCD, ANKRD52, HSPG2, PEX5, NETO1, ADGRL1, UBE2L3, HOXB8, SH3BGRL3, HOXC10, CNOT3, SLC9A3, RARA, CAMK2N2, ZNF385A, POU3F1, CLYBL, ZBTB7B, CTC1

Link: http://www.targetscan.org/cgi-bin/targetscan/vert_70/targetscan.cgi?mirg=hsa-miR-4749-5p
